Disease: hereditary spastic paraplegia 13
Species: Homo sapiens
Database: Alliance of Genome Resources disease annotations
Description: A hereditary spastic paraplegia that is characterized by a pure form of the disease with late onset and has material basis in mutation in the HSPD1 gene on chromosome 2q33.
Identifier: DOID:0110766
Synonyms: autosomal dominant spastic paraplegia 13; SPG13
Parent terms: is a autosomal dominant disease; is a hereditary spastic paraplegia
Evidence codes: IAGP association of genotype and phenotype; IEA electronic annotation

Associated genes (1):
- HSPD1 (heat shock protein family D (Hsp60) member 1): implicated via orthology, IEA based on Hspd1 (Mmu) | implicated, IAGP
